Coffin-Siris syndrome 1
Danio rerio, Alliance of Genome Resources disease annotations

A Coffin-Siris syndrome that has material basis in an autosomal dominant mutation of the ARID1B gene on chromosome 6q25.3.

Identifier: DOID:0070042
Synonyms: ARID1B-related bafopathy; ARID1B-related condition; ARID1B-related disorder; autosomal dominant mental retardation 12; CSS1; HHID
Parent terms: is a Coffin-Siris syndrome
Evidence codes: IEA electronic annotation

Associated genes (3):
- arid1aa (AT-rich interaction domain 1Aa): implicated via orthology, IEA based on osa (Dme)
- arid1ab (AT-rich interaction domain 1Ab): implicated via orthology, IEA based on osa (Dme)
- arid1b (AT-rich interaction domain 1B): implicated via orthology, IEA based on ARID1B (Hsa), Arid1b (Mmu), osa (Dme)
